hypoinsulinemic hypoglycemia with hemihypertrophy
Rattus norvegicus, Rat Genome Database disease ontology annotations

An inherited metabolic disorder characterized by neonatal macrosomia, asymmetrical overgrowth, and recurrent, severe hypoinsulinemic hypoglycemia in infancy that has material basis in heterozygous activating mutation in the AKT2 gene on chromosome 19q13.2.

Identifier: DOID:0112263
Synonyms: HIHGHH; hypoinsulinemic hypoglycemia and body hemihypertrophy; HYPOINSULINEMIC HYPOGLYCEMIA AND HEMIHYPERTROPHY
Parent terms: is a autosomal dominant disease; is a Facial Hemihypertrophy; is a hypoglycemia
Evidence codes: ISO sequence orthology

Genes annotated directly (1):
- Akt2 (AKT serine/threonine kinase 2): ISO from OMIM; ISO from ClinVar PMID:17576681
